AKAP5 (Homo sapiens): relations recorded in MSigDB transcription factor motif sets

AKAP5 has its expression controlled by NR3C1; SP1.